Set: lipoprotein metabolic process
Species: Homo sapiens
Database: Harmonizome dataset GO Biological Process Annotations 2015
Description: The chemical reactions and pathways involving any conjugated, water-soluble protein in which the nonprotein group consists of a lipid or lipids. (Gene Ontology, GO_0042157)
Link: http://amigo.geneontology.org/amigo/term/GO:0042157
Set type: biological process

Genes (42):
PPT1 ALB AMN ATM APOL3 APOBEC1 OLR1 APOL2 LYPLAL1 APOA1 APOC3 APOA5 BMP1 NPC1L1 APOC2 LRP1 APOL6 LDLR PPARA MTTP SCARB1 PCSK9 LCAT APOL5 SDC1
P4HB LPL APOL1 PLA2G7 CUBN APOC1 LYPLA1 APOM ABCA1 APOLD1 HSPG2 CETP ABCG1 APOB APOE APOL4 APOA2
